SALL2 (spalt like transcription factor 2)
Homo sapiens, DoRothEA, low-confidence levels D and E

Confidence scale: A (highest, curated) to E (lowest, predicted from motifs or co-expression)

Confidence E, positive mode of regulation (637):
MBD5, CYP2U1, PCYT1B, ARMCX2, SBSPON, TMEM185A, CNPY4, ILK, PDGFC, FAM50B, EFS, ZMYM3, MPDZ, GARNL3, GPLD1, CNP, SLC48A1, CDS2, HEPH, NACAD, SYNGR1, TESK2, MRPL49, CCDC110, ENPP3,
PGM5, PRRT2, VPS37D, SSC5D, GDF11, MEIS2, HLF, PBXIP1, PFN2, GPRASP1, CALCOCO1, CCDC127, B4GAT1, MINDY1, BEX3, SMIM10L2A, ZNF607, GALNT8, UNC45A, KIF13A, TMEM240, LIX1L, VPS11, MPP2, TMEM106C,
PINLYP, SOX15, SEMA4C, CDON, SCUBE3, HDAC11, DUSP26, OBSCN, GSPT2, SH3BGRL, CACNA2D2, TRIM2, ZNF711, TMCC2, TRIL, TMEM9, ZNF74, RASL12, NINL, NPTXR, FBXL14, SMG6, KLHL22, ZNF391, CRYL1,
CAP2, ZBTB22, SGCB, MAGED1, AKIP1, PRICKLE1, SLC16A2, MAGEF1, ITPKB, PRDM6, MAOB, CNNM3, PABPC5, DGKB, IFT22, CD99L2, SCPEP1, TUB, LRRC75B, GLG1, PDZD4, ZNF362, PPP2R5D, RERG, MVB12B,
TCEAL7, NIPSNAP1, CCDC74A, ETV1, CDK20, TMEM200B, TCTN2, ZNF174, DNAAF9, KIAA1549, NLGN3, IFIT1, ZNF853, SLC16A4, PBX2, RNF150, EVC2, GNB5, RTN2, CADM4, RABGAP1, ADGRA2, ERBB2, WLS, AMOT,
CELSR2, BEX4, SUFU, MIEF2, APBA1, TCTN1, ZSWIM9, FAM171B, TNS1, TIPE1, ZKSCAN2, NCS1, FBXL22, COL8A2, MICU1, IFT38, IL17RD, MAGED2, CBX1, C14orf132, IFT140, CHST10, SMO, FYCO1, STMN1,
PRUNE2, DIP2C, KCNMA1, PDZRN4, ZFTA, AGO1, NPHP1, SPACA9, PINK1, CYFIP2, XRCC1, TWSG1, SCARA3, RPRD2, PBX1, OBSL1, C3orf18, NBAS, PAM, FTO, ZXDA, TSPAN2, SERP2, KAT14, CCDC74B,
ZBTB4, CMYA5, ABHD8, ABCA3, CDK5RAP2, SLC22A17, DENND2B, PNMA1, KIF5A, ATP7B, CXXC4, JADE2, PAQR7, NXPH3, ZBED3, PNMA8B, FAM8A1, CIMAP3, MYH10, ADGRL1, MAP6, SSH3, GPRASP2, RIMS3, KLHL13,
CC2D2A, LTBP3, ADD1, LSAMP, ADCY9, TMEM25, CPQ, ARHGEF17, ARL3, POPDC1, CYB5R1, CTSF, MAML3, ZNF425, ARHGAP44, CHST14, SATB1, PRUNE1, TSPYL4, EDA, CHD3, ACSF2, BNC2, POMGNT2, ZHX3,
FRRS1L, FAM168A, SMIM10L2B, MTA3, FAM171A2, TTLL1, GNAZ, RAB23, SP1, ZC3H10, GUCY1A1, PIANP, TMOD2, FAM161B, LLGL1, PBX3, GNAO1, RFC1, ARHGEF25, MRGPRF, PDZRN3, EXT2, SGCD, ZFYVE9, B3GNT9,
C1orf226, SELENBP1, TTC28, MED29, MAGEH1, KBTBD7, THRA, CCDC9B, ARHGEF9, PKD2, APOBEC3G, RASL11B, COL4A5, FOXRED2, BCORL1, ZNF827, NEXMIF, STARD9, CYS1, NDRG2, SSPN, SHF, PLPP7, TNS3, BRSK1,
ROR2, SLC2A12, KRABD3, ST6GAL1, HSPA1L, NRP2, PARD6G, REEP2, MANSC1, TACC2, RTL5, SLC46A1, SIMC1, RHNO1, ZC4H2, CTDSP2, DLG3, DPF2, MRFAP1L1, DNASE2, TMED4, CBX7, CTDSPL, EVC, USP27X,
PRR12, LMO7, ENO2, RNF20, MARVELD1, NDRG3, NBEA, CA11, PPP1R26, CCDC8, P2RX7, EEIG1, VEZF1, MSH2, SAP30L, CLSTN1, LAMB2, ARVCF, HFE, AJUBA, VAT1, ZSWIM5, FAT4, ZNF521, NIBAN1,
PCDHB5, NKIRAS1, NRXN3, LDAF1, ZNF354C, ZNF835, RND2, SOX12, PJA1, VSTM4, TOR1AIP1, KCTD2, KANK2, ZNF737, PDE5A, TRANK1, PEG10, MEGF8, ARMCX1, DIXDC1, KLHL33, SEMA4G, HDAC4, RAB3D, BRD3OS,
LDOC1, DCTN1, FOXO6, KBTBD3, RPS6KA6, PSD, NFIX, C2orf81, RAB9B, FGD1, LAYN, AGBL5, FAM13C, PALLD, SV2A, TBC1D2B, USP51, SCRN1, TSHZ3, RGN, PCYOX1, TCEAL2, TSPOAP1, ZNF687, SPAG8,
CTF1, RCBTB2, ZNF821, SPMIP4, PAFAH1B3, DNAJC18, FOXO4, KMT2A, FEZ1, SERTAD4, C16orf86, FAM117A, SIX5, TRIM6, CYBRD1, WASF1, GLT8D2, FAM229B, SLC25A23, DACT3, PATZ1, FZD2, POGLUT2, FBXO44, ZNF48,
AZIN2, KAT7, PRRT3, MAPRE2, PIP4K2B, WFS1, CCDC102A, OLFML1, CHD4, TTC8, KCNQ4, ZFP64, COL14A1, ARHGAP35, ATL1, FGF13, LNP1, TGOLN2, SULT1C4, SYT11, TSPAN18, BACE1, KLHDC8B, IQSEC1, PFKM,
STK33, CAND2, PRMT6, METTL24, EIF5A, CAMK2G, RNF130, TMEM8B, ANKRD35, GSTM3, DCHS1, ABI2, CCDC136, NICN1, PEG3, IFIT3, EXTL3, DHFR2, COL21A1, TMEM98, SLC40A1, PDE8B, RYR2, FNBP1, DISP1,
SKIDA1, MIR1915HG, PTCHD1, SPTLC3, TAB1, CEP68, EFEMP2, ZHX2, RARG, NLGN2, PRPF40B, SPOP, CGNL1, STX11, MTRFR, USP30, KIAA1614, BEND5, SNAP47, SCD5, ZNF618, APBB1, TNFSF13, RAB36, MAP1A,
CRTAP, MAGEE1, LDB1, SMARCA1, DTX3, ZNF319, DYNC2H1, TCEAL1, ZNF704, SLC41A3, DOK4, PLEKHB1, DCBLD2, TCEA3, BOP1, EID2B, ACOX2, FBXO32, ST3GAL2, RBFOX2, ZNF429, FZD1, FZD3, CLIP3, CNTN1,
MTCL2, TSPYL5, NOS1AP, CTSK, KIF3C, KIAA1755, LURAP1, NR2F2, PAPLN, DOCK3, FAM181B, PRKCA, SPIN1, PLEKHG3, RPA1, SLAIN1, APH1B, BMPR1A, GRIK5, HIRIP3, CPEB1, TEF, SLC25A12, PSIP1, GPRASP3,
AMIGO1, TSPAN9, ARPIN, APOBEC3F, MTNAP1, HLTF, SELENOP, KY, NAP1L3, ATP1B2, NPR2, PPM1M, RGS9, TCEAL8, EML1, TAF6, CDKL2, SGSM1, NEK11, GPRC5B, PGR, RNF38, SAXO6, NEO1, NRIP2,
RAB5B, TECPR2, GPR161, SGCE, PELI3, TSPAN5, TSHZ1, MN1, BRD3, NYNRIN, SLC46A3, HADH, ARNT2, LMOD1, LYSMD1, KCNH2, TRIM32, NME4, GJC1, TMEM35A, ITIH5, C19orf44, DSTYK, AHDC1, FZD7,
PTCH1, PYGO1, WDR48, KBTBD4, ANTXR2, EHMT2, DNALI1, DKK3, MARCHF8, ZNF503, NHLRC4, TMEM245, ZNF740, DCP1B, TLCD5, UNC119B, NPAS3, ANXA9, ASB2, CRMP1, FAXC, SMARCA2, EBF4, SNX33, PYGO2,
PDK2, PHC1, PRDM11, ASTN1, PTK7, FXYD6, ITM2C, DYNC1I1, P3H3, PNMA8A, SSX2IP, PTPN14, NDN, CBX6, TUBG2, SOBP, FBXO41, RBM43, TNRC18, CCDC121, TFDP2, ECRG4, RUNX1T1, EP300, THAP11,
BCL9, TNFSF12, PRRT1, PPP2R2B, OAZ2, MAP3K12, FAXDC2, MYL6B, AHCYL2, ANKS1A, BMF, VANGL2
